MRPS26
Homo sapiens, Harmonizome dataset Pathway Commons Protein-Protein Interactions

mitochondrial ribosomal protein S26. Mammalian mitochondrial ribosomal proteins are encoded by nuclear genes and help in protein synthesis within the mitochondrion. Mitochondrial ribosomes (mitoribosomes) consist of a small 28S subunit and a large 39S subunit. They have an estimated 75% protein to rRNA composition compared to prokaryotic ribosomes, where this ratio is reversed. Another difference between mammalian mitoribosomes and prokaryotic ribosomes is that the latter contain a 5S rRNA. Among different species, the proteins comprising the mitoribosome differ greatly in sequence, and sometimes in biochemical properties, which prevents easy recognition by sequence homology. This gene encodes a 28S subunit protein. This gene lies adjacent to and downstream of the gonadotropin-releasing hormone precursor gene. [provided by RefSeq, Jul 2008] (NCBI Entrez Gene Database, 64949)

Link: http://www.ncbi.nlm.nih.gov/gene/64949
Set type: interacting protein
Association: protein-protein associations from low-throughput or high-throughput protein-protein interaction data
Measurement: association by data aggregation

Genes (593):
MTPAP, RPS7, IGF2BP1, HK1, RPL36, ABCC2, MRPL10, ERAL1, CPSF1, CIRBP, DDX18, UFL1, BYSL, GADD45GIP1, TEFM, MYBBP1A, EPRS1, COQ8A, MCM5, PRORP, RPL18, IQGAP1, POLR1C, PNPLA6, ACOT9,
RPL4, MRM1, UQCRFS1, DPY30, HNRNPK, NARS1, RPS24, MRPS14, PLK1, MRPL13, BCAS2, RPLP2, PKP3, RPL27, NDUFS8, SSBP1, PGAM5, NUDT21, ECI1, RPL15, TEX10, SLC25A11, TJP1, PRPF3, MRPL51,
RBM19, RPL21, DDX3X, PRKDC, RPL24, MOV10, LRPPRC, DHX30, ILF3, RBMX, MCM3, TAF15, MRPS34, MRPS30, MRPS7, G3BP2, CPT2, CLPX, NOP2, LYAR, MRPL24, RPL23A, PUF60, HNRNPH2, RPL10,
DBT, SUPV3L1, SF3B3, MRPS10, RPL26L1, HSPA5, RPL7A, TSR1, SNRPB2, SNRNP200, HNRNPH1, MMUT, UBA52, SSR4, MRPS18A, MRPL42, ALDH1B1, XRN2, DKC1, RTRAF, TIAL1, SLC25A12, YARS2, DDOST, CNP,
RBM3, SHMT2, NOP14, MRPS9, DDX17, LARP7, ATP5F1C, DLD, ATP5PD, LARP1, CAPRIN1, DDRGK1, DNAJA3, GRB2, DAZAP1, NOC4L, MRPL45, MRPL58, CPT1A, NDUFA9, RPS26, MRPS2, MRPS24, MRPS15, RPS10,
MRPL9, NDUFS2, ZC3HAV1, MRPS23, MRPL3, HNRNPAB, HACD3, TRMT112, HADHB, NAT10, RPL26, PIK3R2, MRPL46, RPL22, RBM14, RPS27, PPP2CA, MRPL49, NIPSNAP1, DDX6, CPSF2, CHCHD1, MRPS17, PUSL1, MRPL54,
GTF3C4, RPL6, SLIRP, AASS, SGPL1, HNRNPL, RCC1L, RPL32, RBFA, FIP1L1, NAP1L1, ZC3H4, NOP53, HPSE, PNPT1, MRPL55, EXOSC6, ESYT1, TIMM21, CANX, RPS23, MRPS35, AIMP1, TWNK, GRPEL1,
NME4, PPP1R10, MMAB, PRPF6, EXOSC5, ATP5MG, CEP76, MRPL20, OXA1L, CAVIN3, MRPS11, EMG1, ALDH18A1, MGST3, CDC42, PLCD3, RPL35, POTEKP, SYNE1, ACTBL2, SREK1, RPS29, VARS2, AGK, RBM39,
G3BP1, VDAC1, UTP23, ALDH2, MTIF2, MRPS27, PABPC1, PUM3, VDAC3, GTPBP10, RPS3, RPSA, WDR18, MRPS6, SSB, NOP16, NAA38, HSPD1, MRPL2, IARS1, KHSRP, NOP9, GTF3C1, SRRM2, TARDBP,
FGFBP1, PUS1, MRPL32, RNF2, H1-10, FARS2, POLRMT, RPL5, RPN1, CSTF3, DDX50, MRPL16, MRPS5, SLTM, TUBB, SDHA, TMLHE, MTG1, MRPL12, YBX3, RRP12, EPB41L1, PRDX5, HNRNPA2B1, MTDH,
LAMA5, NDUFA13, SNRPD2, MRPL21, PTBP1, SFPQ, LRRC47, MRPL48, PYCR2, TSFM, MRPL28, SRSF9, PTCD1, FAR1, CAND1, SNRPD1, YME1L1, ACADVL, TRUB2, UQCRC1, HSPA1B, U2AF2, PIK3CB, LMNA, MRPS18B,
CPSF6, FLAD1, MRPL44, ESF1, ATAD3A, MRPL18, SLC3A2, HSPA8, ETFA, SRPRB, DNAJC9, MRPS25, GRSF1, IGF2BP2, POP1, ISCA1, EWSR1, RPS14, MRPL41, RPS15A, KCTD12, ATP5F1A, FMR1, FASTKD2, RPS11,
HNRNPC, HNRNPDL, RPS12, QARS, PES1, NPM1, PARS2, SNRPC, PCCB, RPUSD3, H4C6, MAGT1, HSP90AB1, HNRNPUL2, PMPCA, YTHDC2, SNRNP70, PLRG1, CKAP4, PRDX4, DDX27, HSPA9, PDK3, MCU, MRPL4,
TFAM, DHCR24, THRAP3, SUCLG2, TUFM, ME2, POLR2E, FAM120A, MALSU1, TRMT61A, KPNB1, PRPF19, GTF3C5, CUL1, RPS13, ESYT2, AMOT, TRAP1, ANXA2, RPL8, GNL2, SARS2, TRIM28, MRPL11, NDUFAF3,
NOP56, MRPS16, EIF3C, RPL38, PIK3R1, TRMT10C, SUCLA2, USP39, DAP3, STOML2, NOC2L, HNRNPA1, THNSL1, ATP5PB, PRMT1, RPS3A, SOX2, MRPL14, MRPS28, CPS1, SNRPD3, RSL1D1, SLC25A10, RBM42, FBL,
ATAD3B, ZFR, MRPL1, RIOX1, MICU2, MRPL15, BMS1, PMPCB, SNRPA1, RAD50, ERLIN2, MRPL17, ZFP91, UTP3, NGRN, NDUFS3, RPL17, ILF2, MARS1, CTCF, SART1, IGF2BP3, PIK3CA, CDC37, SLC25A18,
HP1BP3, DARS1, LRRC59, UQCRC2, GNL3, NOP58, RPS6, SHC1, TRA2B, METTL17, MCCC2, RPS4X, FASTKD1, MCAT, NSUN2, TOP1, HDLBP, RPUSD4, MRPL43, MRPS21, TFB2M, CCDC86, RPS18, ZCCHC3, FECH,
ALDH1L2, NSUN4, TFB1M, SLC25A6, NOM1, EIF2S1, ZNF787, EFTUD2, SFXN1, GLDC, ATP5F1D, HNRNPA0, UTP14A, HSD17B10, USP10, MRPS31, SLC25A4, MRPS22, NDUFS1, RTCB, DYNLRB1, HNRNPD, MRPL22, SLC25A3, SDAD1,
KPNA2, SF3B2, LARP4, PIK3R3, RBM26, POLR1A, RPS8, MRM3, SRP14, MARK2, RPS2, YBX1, TARS2, GLUD1, MRRF, HNRNPR, AFG3L2, HERC2, LARS1, RPS28, AKAP8, KARS1, RARS2, MPHOSPH10, ERBB3,
GRWD1, RANBP9, RPL23, SOX15, RPS9, NEDD1, MRPL40, SLC25A5, PHB2, ECH1, SLC1A3, PHB1, AIFM1, UBC, MTREX, NDUFV1, CAVIN1, BCLAF1, DNAJC13, KPNA3, SRSF11, AHCYL1, ELAVL1, CPNE3, MRPL27,
MRPL19, CA2, AKAP1, HNRNPU, OAT, NONO, FUS, RPL27A, ZNF326, DDX56, DDX1, EIF2S3, MRPL50, RPS15, RBM15, DIMT1, PRPF4, RPS17, NOA1, EIF3E, SLC25A13, SF3B1, PABPN1, RPL3, DDX54,
SLC27A2, C1QBP, NUCLEOLIN, MTRES1, SRP9, RPL19, IMMT, SYNCRIP, ALYREF, COX4I1, MRPL37, MOGS, MRPS12, RPL31, ATP5F1B, MRPL38, ASPH, DHX15, HARS2, PNO1, DDX28, MRPL47, AARS2, ACAD9, PTCD3,
MATR3, HNRNPA3, GTF3C2, SERBP1, TRMT6, LONP1, RPS25, HNRNPM, NOC3L, AIMP2, NDUFB5, LETM1, CDC5L, DDX21, HADHA, SUCLG1, CUL3, CPSF7, POLR1G, HSP90AA1, H1-5, DDX47, EIF3A, RALY, ABCB7,
HDHD5, RARS1, AP2M1, SLC25A1, FUBP1, FXR1, DHX9, HEXIM1, HNRNPF, NCAPD3, TSLIG3B, GPATCH4, EGFR, DDX5, POLDIP2, MRPL39, PON2, USP42
